Organism: Rattus norvegicus
Source: Alliance of Genome Resources disease annotations
Evidence codes: IEA electronic annotation

Associated genes (1):
- Aldh18a1 (aldehyde dehydrogenase 18 family, member A1): implicated via orthology, IEA based on ALDH18A1 (Hsa)

Further genes annotated to more specific terms (1):
Pycr1

Disease: autosomal recessive cutis laxa type III
A cutis laxa characterized by a progeria-like appearance, ophthalmologic abnormalities, large and late-closing fontanel, joint hyperlaxity, athetoid movements, hyperreflexia, growth retardation, intellectual deficit, developmental delay, corneal clouding, and cataract.
Identifier: DOID:0070143
Synonyms: corneal clouding, cutis laxa, mental retardation; cutis laxa, corneal clouding, and mental retardation; cutis laxa-corneal clouding-intellectual disability syndrome; De Barsy Moens Diercks syndrome; De Barsy syndrome; progeroid syndrome of De Barsy
Parent terms: is a intellectual disability; is a syndrome; is a Autosomal Recessive Cutis Laxa; is a Corneal Opacity
Child terms with annotated genes: autosomal recessive cutis laxa type IIIA (1); autosomal recessive cutis laxa type IIIB (1)
